protein mislocalized to eisosome
Schizosaccharomyces pombe, PomBase single-locus phenotype annotations

A cell phenotype observed in the vegetative growth phase of the life cycle in which a protein that is not normally found at the eisosome is observed there.

Identifier: FYPO:0002851
Synonyms: ectopic protein localization to eisosome; protein mislocalised to eisosome; protein mislocalised to eisosome during vegetative growth; protein mislocalized to eisosome during vegetative growth
Parent terms: is a mislocalized protein during vegetative growth

Genes whose perturbation gives this phenotype (1):
- mug33 (protein mug33): mug33(1-180) (partial_amino_acid_deletion, Not assayed or wild type, microscopy) PMID:21652630
